Glycyrrhizic acid
Homo sapiens, DSigDB

Evidence: PubChem bioassay activity

Targets (2):
- NR3C1 (nuclear receptor subfamily 3 group C member 1): Ratio Potency (uM) 17.9333 uM
- AR (androgen receptor): Potency 13.3332 uM
